CTCF_mammary epithelial cell_hg19_3
Homo sapiens, Harmonizome dataset ENCODE Transcription Factor Binding Site Profiles

Set type: transcription factor binding site profile
Association: gene-transcription factor binding site profile associations by binding of transcription factor near transcription start site of gene in cell line
Measurement: transcription factor DNA-binding by ChIP-seq

Genes (2163):
A2ML1 AAA1 AAAS AADAT AAK1 AAMDC AAMP AANAT AARD AARS2 AARSD1 AASDHPPT AATF ABCA1 ABCA15P ABCA17P ABCA2 ABCA3 ABCA7 ABCB10 ABCB6 ABCB7 ABCB8 ABCC10 ABCC4
ABCC5 ABCD1 ABCD2 ABCD4 ABCE1 ABHD11 ABHD13 ABHD14A ABHD14A-ACY1 ABHD14B ABHD15 ABHD17C ABHD18 ABHD3 ABHD4 ABHD5 ABHD6 ABHD8 ABI1 ABITRAM ABLIM3 ABR ABT1 ABTB2 ABTB3
ACAA1 ACAD10 ACAD11 ACAD8 ACADVL ACAP2 ACAP3 ACBD3 ACBD4 ACBD5 ACBD6 ACBD7 ACCS ACE ACER2 ACER3 ACHE ACIN1 ACKR3 ACOT1 ACOT11 ACOT13 ACOT2 ACOT7 ACOX1
ACOX3 ACP2 ACRV1 ACSF2 ACSL3 ACSM1 ACSS2 ACTB ACTC1 ACTL10 ACTL6A ACTR1A ACTR1B ACTR6 ACTR8 ACTRT3 ACVR1 ACVR1C ACVR2A ACY1 ACYP1 ACYP2 ADAM10 ADAM12 ADAM15
ADAM17 ADAMTS1 ADAMTS12 ADAMTS15 ADAMTS16 ADAMTS17 ADAMTS3 ADAMTS5 ADAMTS6 ADAMTS7 ADAMTS9 ADAMTS9-AS2 ADAMTSL2 ADAMTSL4 ADAMTSL5 ADAP1 ADCK1 ADCK2 ADCK5 ADCY4 ADD2 ADGRB2 ADGRE2 ADGRG3 ADGRG6
ADIRF ADISSP ADK ADM ADM5 ADNP ADORA1 ADORA2B ADPGK ADPRM ADPRS ADRA1A ADRA1B ADRA1D ADRA2A ADRA2B ADRB2 ADRB3 ADRM1 ADSL ADSS1 ADSS2 AFAP1L2 AFF1 AFG3L2
AFMID AFP AFTPH AGA AGAP1 AGAP11 AGAP2 AGAP3 AGBL1 AGBL2 AGBL3 AGBL5 AGFG1 AGO1 AGO2 AGPS AGRN AGT AHCY AHCYL1 AHDC1 AHNAK AHSA1 AHSG AIFM2
AIG1 AIP AIPL1 AIRIM AJAP1 AJM1 AJUBA AK3 AK9 AKAP1 AKAP12 AKAP5 AKAP8L AKIRIN2 AKR1B1 AKR1B15 AKR1C2 ALAD ALCAM ALDH16A1 ALDH1A2 ALDH1B1 ALDH1L2 ALDH3A2 ALDH3B1
ALDH5A1 ALDH6A1 ALDH7A1 ALDH9A1 ALG10 ALG10B ALG11 ALG13 ALG1L1P ALG3 ALG5 ALG9 ALK ALKAL2 ALKBH1 ALKBH2 ALKBH4 ALKBH5 ALKBH8 ALMS1 ALOX12P2 ALOXE3 ALPL ALS2CL AMACR
AMDHD1 AMER1 AMFR AMIGO2 AMIGO3 AMOTL1 AMPD3 AMPH AMZ1 ANAPC10 ANAPC2 ANAPC5 ANG ANGEL1 ANGPT1 ANGPTL4 ANGPTL5 ANK3 ANKAR ANKFY1 ANKH ANKIB1 ANKK1 ANKLE1 ANKLE2
ANKMY1 ANKRD10 ANKRD11 ANKRD13B ANKRD13C ANKRD13D ANKRD17 ANKRD18A ANKRD18B ANKRD18DP ANKRD19P ANKRD2 ANKRD20A1 ANKRD20A11P ANKRD20A2P ANKRD20A3P ANKRD20A4P ANKRD20A5P ANKRD20A8P ANKRD28 ANKRD30BL ANKRD31 ANKRD36 ANKRD36B ANKRD37
ANKRD39 ANKRD44 ANKRD45 ANKRD46 ANKRD50 ANKRD52 ANKRD53 ANKRD6 ANKRD63 ANKRD9 ANKS6 ANO3 ANO5 ANO6 ANO9 ANP32B ANP32E ANTKMT ANTXR1 ANTXR2 ANTXRL ANXA2 ANXA2P2 ANXA2R ANXA4
ANXA5 ANXA7 AOC2 AOX1 AP1AR AP1G2 AP1S2 AP1S3 AP2A2 AP3B1 AP3M1 AP3M2 AP3S1 AP3S2 AP4B1 AP4E1 AP5S1 APAF1 APBA1 APBA3 APBB1 APBB2 APH1B API5 APLF
APLN APLP2 APMAP APOA1 APOA5 APOB APOBEC1 APOBEC3B APOBEC3C APOE APOL2 APOLD1 APOM APOO APP APPL2 APRT AQP11 AQP3 AQP6 AQP7 AQR ARAF ARAP1 ARB2A
ARF1 ARF3 ARF4 ARF5 ARF6 ARFGAP2 ARFIP1 ARFRP1 ARG2 ARHGAP11A ARHGAP11B ARHGAP12 ARHGAP19 ARHGAP19-SLIT1 ARHGAP20 ARHGAP21 ARHGAP22 ARHGAP24 ARHGAP26 ARHGAP27 ARHGAP29 ARHGAP4 ARHGAP40 ARHGAP42 ARHGDIA
ARHGEF1 ARHGEF12 ARHGEF16 ARHGEF17 ARHGEF2 ARHGEF3 ARHGEF40 ARID1B ARID2 ARID3B ARID4A ARID4B ARID5A ARID5B ARIH1 ARIH2 ARIH2OS ARK2N ARL15 ARL2 ARL2-SNX15 ARL2BP ARL3 ARL4A ARL4C
ARL5C ARL6 ARL6IP1 ARL6IP6 ARL8B ARMC10 ARMC12 ARMC5 ARMCX5 ARMCX5-GPRASP2 ARMCX6 ARPC1A ARPC3 ARPC5 ARPC5L ARPP19 ARRB2 ARRDC1-AS1 ARRDC3 ARSA ARSB ARSI ARSJ ARSK ART4
ARTN ARV1 ARVCF ASAH1 ASAP1-IT1 ASAP2 ASAP3 ASB6 ASB8 ASB9P1 ASCC2 ASCL2 ASF1A ASF1B ASGR1 ASIC1 ASNS ASNSD1 ASPHD1 ASS1 ASTL ATAD1 ATAD2 ATAD2B ATE1
ATF1 ATF4 ATF7IP ATG101 ATG12 ATG13 ATG16L1 ATG16L2 ATG2A ATG3 ATG7 ATL1 ATL2 ATL3 ATM ATMIN ATN1 ATOSA ATOSB ATP10D ATP12A ATP13A1 ATP1A1 ATP1B1 ATP1B3
ATP2B4 ATP5F1B ATP5F1D ATP5F1E ATP5MC2 ATP5MC3 ATP5ME ATP5MG ATP5MJ ATP5PF ATP6AP1 ATP6V0A1 ATP6V0B ATP6V0CP3 ATP6V0D1 ATP6V0E1 ATP6V0E2 ATP6V1A ATP6V1C1 ATP6V1D ATP6V1F ATP6V1G1 ATP6V1G2 ATP7A ATP7B
ATP8B2 ATP8B3 ATP9A ATPAF2 ATRNL1 ATXN1 ATXN2L ATXN3 ATXN7L1 ATXN7L3 ATXN7L3B AURKAIP1 AVIL AVPI1 AVPR1A AXDND1 AXIN1 AZGP1P1 AZI2 AZIN1 B2M B3GALNT2 B3GALT4 B3GALT6 B3GAT2
B3GLCT B3GNT2 B3GNT7 B3GNT8 B4GALNT1 B4GALT1 B4GALT3 B4GALT4 B4GALT6 B4GALT7 BACC1 BACE1 BACE2 BACH2 BAD BAG1 BAG2 BAG3 BAIAP2L1 BAK1 BAMBI BANF1 BANP BAP1 BARX2
BASP1 BATF2 BATF3 BAZ1A BAZ1B BAZ2A BBIP1 BBOX1 BBS10 BBS12 BBS5 BCAM BCAP29 BCAP31 BCAR3 BCAS4 BCAT2 BCL11A BCL11B BCL2 BCL2L1 BCL2L10 BCL2L11 BCL2L12 BCL2L13
BCL2L14 BCL2L2 BCL2L2-PABPN1 BCL6B BCL7C BCLAF1 BCO2 BCR BCRP2 BCS1L BDH2 BDKRB1 BDKRB2 BDNF BDNF-AS BDP1 BECN1 BEND3 BEND6 BEST4 BHLHE40 BHLHE41 BHMT BICD1 BICD2
BICDL1 BICDL2 BICDL3P BIK BIRC2 BIRC3 BIRC7 BIVM BKGD BLCAP BLID BLM BLOC1S3 BLOC1S4 BLOC1S5 BLOC1S5-TXNDC5 BLVRB BMERB1 BMF BMP1 BMP2 BMP4 BMPER BMPR1A BMPR1B
BNIP1 BNIP2 BNIP3 BNIP3L BOC BOD1 BOD1L1 BOLA3 BOLA3-DT BOLL BORCS6 BPGM BPI BPIFA2 BPNT1 BPTF BRAF BRAP BRAT1 BRCA1 BRD4 BRD7 BRD8 BRF2 BRI3BP
BRMS1 BRMS1L BRPF1 BRPF3 BRS3 BRSK2 BRWD1 BRWD1-AS1 BRWD3 BTBD10 BTBD17 BTBD18 BTBD7 BTBD8 BTC BTD BTF3 BTG1 BTG2 BTG3 BTN2A2 BTN2A3P BUB1 BUB3 BUD31
BYSL BZW1 C10orf90 C11orf24 C11orf52 C11orf71 C11orf86 C11orf87 C12orf42 C12orf56 C12orf57 C12orf71 C12orf75 C14orf119 C15orf40 C15orf61 C16orf46 C16orf86 C16orf95 C17orf100 C17orf58 C17orf75 C18orf54 C19orf12 C1GALT1
C1orf115 C1orf122 C1orf174 C1orf21 C1orf210 C1orf220 C1orf35 C1orf50 C1orf52 C1orf56 C1QBP C1QC C1QL1 C1QL3 C1QL4 C1QTNF1 C1R C1RL C1RL-AS1 C1S C20orf203 C20orf96 C21orf58 C2CD3 C2CD4A
C2CD5 C3orf18 C3orf36 C3orf49 C3orf52 C4orf36 C4orf46 C5orf15 C5orf22 C5orf63 C6orf132 C6orf141 C6orf52 C6orf62 C6orf89 C8G C8orf58 C9orf163 C9orf40 C9orf50 C9orf72 CA1 CA11 CA13 CA14
CA2 CAAP1 CAB39 CAB39L CABCOCO1 CABLES2 CACHD1 CACNA1S CACNA2D1 CACNB3 CACYBP CAD CADM1 CADM2 CADPS CADPS2 CAGE1 CALB1 CALB2 CALCB CALCOCO2 CALCRL CALHM5 CALM2 CALR
CAMK2D CAMK4 CAMKK2 CAMLG CAMTA1 CAMTA2 CAND1 CAP1 CAPN1 CAPN15 CAPN5 CAPN7 CAPNS1 CAPRIN2 CAPZA1 CAPZA2 CARD8 CARD9 CARINH CARM1 CARNMT1 CASC2 CASD1 CASK CASKIN1
CASKIN2 CASP10 CASP2 CASP3 CASP6 CASP7 CASP8 CASP9 CAST CATIP CATSPER4 CATSPERD CATSPERG CATSPERT CAV1 CBL CBLC CBLL1 CBLN2 CBR4 CBX2 CBX4 CBX6 CBX7 CBX8
CBY3 CC2D1B CC2D2B CCBE1 CCDC107 CCDC110 CCDC124 CCDC127 CCDC142 CCDC144A CCDC144BP CCDC144CP CCDC144NL CCDC148 CCDC149 CCDC150 CCDC159 CCDC163 CCDC171 CCDC175 CCDC178 CCDC18 CCDC184 CCDC24 CCDC30
CCDC38 CCDC39 CCDC40 CCDC42 CCDC43 CCDC47 CCDC59 CCDC6 CCDC63 CCDC66 CCDC7 CCDC71L CCDC73 CCDC8 CCDC80 CCDC83 CCDC85A CCDC85B CCDC87 CCDC88A CCDC88C CCDC90B CCDC97 CCDC9B CCER1
CCL1 CCL20 CCL27 CCN1 CCN2 CCNB2 CCND1 CCNDBP1 CCNE2 CCNF CCNI2 CCNJ CCNL1 CCNL2 CCNO CCNT1 CCNT2 CCP110 CCPG1 CCR1 CCR10 CCR5 CCS CCT2 CCT6A
CCT6A2P CCT8 CCZ1 CCZ1B CD14 CD160 CD164 CD1B CD209 CD22 CD24 CD274 CD276 CD300LB CD300LG CD38 CD55 CD58 CD6 CD63 CD80 CD82 CD83 CD8A CD9
CDADC1 CDAN1 CDC123 CDC14A CDC14B CDC16 CDC20 CDC20B CDC25B CDC26 CDC34 CDC37 CDC37L1 CDC40 CDC42BPA CDC42BPB CDC42BPG CDC42EP1 CDC42EP2 CDC42EP3 CDC42EP4 CDC42SE1 CDC42SE2 CDC7 CDC73
CDCA4 CDCA7 CDCA7L CDCA8 CDH1 CDH11 CDH13 CDH15 CDH2 CDH22 CDH23 CDH24 CDH3 CDH4 CDHR4 CDIP1 CDIPT CDK10 CDK11A CDK11B CDK13 CDK14 CDK17 CDK18 CDK20
CDK2AP1 CDK3 CDK5 CDK5RAP1 CDK5RAP3 CDK8 CDK9 CDKL1 CDKL4 CDKN1C CDKN2A CDKN2AIP CDKN2B CDKN2B-AS1 CDKN2C CDKN2D CDKN3 CDNF CDON CDR2L CDRT15P3 CDS1 CDS2 CDV3 CEACAM1
CEACAM3 CEACAM5 CEACAM6 CEACAM8 CEBPA CEBPB CEBPD CEBPE CELF1 CELSR1 CELSR3 CEMIP CENPA CENPB CENPF CENPH CENPL CENPM CENPN CENPO CENPS CENPS-CORT CEP104 CEP120 CEP126
CEP135 CEP152 CEP162 CEP350 CEP43 CEP57 CEP70 CEP76 CEP85 CEP95 CERCAM CERK CERS1 CERS5 CES3 CES4A CETN3 CETN4P CFAP20 CFAP206 CFAP210 CFAP263 CFAP276 CFAP299 CFAP36
CFAP410 CFAP418 CFAP45 CFAP52 CFAP58 CFAP61 CFAP68 CFAP69 CFAP77 CFAP90 CFAP97 CFAP97D1 CFL1 CFL1P1 CFLAR CFLAR-AS1 CFP CFTR CGB1 CGB2 CGB7 CGN CGNL1 CGRRF1 CHAC2
CHCHD10 CHCHD4 CHCHD5 CHCT1 CHD1L CHD2 CHD3 CHD4 CHD9 CHDH CHEK1 CHLSN CHML CHMP4C CHMP5 CHMP6 CHP1 CHPF CHPT1 CHRAC1 CHRM1 CHRNA5 CHRND CHRNE CHST11
CHST12 CHST13 CHST15 CHST2 CHST7 CHSY1 CHUK CIAO1 CIAO2A CIART CIB1 CIB2 CIDEB CIITA CILP CIMIP5 CIMIP6 CIRBP CIRBP-AS1 CIROZ CISD3 CISH CITED2 CITED4 CIZ1
CKAP2 CKAP5 CKB CKS1B CLASP2 CLCF1 CLCN2 CLCN3 CLDN1 CLDN2 CLDN23 CLDN25 CLDN6 CLEC11A CLEC12B CLEC16A CLIC4 CLIC6 CLIP1 CLN3 CLOCK CLPB CLPP CLPX CLSTN1
CLTA CLTB CLU CLUHP3 CLUL1 CLYBL CMAHP CMC2 CMIP CMKLR1 CMPK1 CMPK2 CMSS1 CMTM2 CMTM3 CMTM4 CMTM6 CMTM8 CNEP1R1 CNIH1 CNKSR1 CNN3 CNNM2 CNNM3 CNNM4
CNOT10 CNOT11 CNOT3 CNOT4 CNOT6L CNOT7 CNOT8 CNPPD1 CNPY1 CNPY2 CNPY4 CNTFR CNTNAP1 CNTNAP4 CNTROB COA5 COASY COBLL1 COCH COG1 COG2 COG3 COG6 COG8 COIL
COL12A1 COL13A1 COL14A1 COL16A1 COL19A1 COL1A1 COL1A2 COL20A1 COL22A1 COL23A1 COL26A1 COL27A1 COL5A2 COL6A4P1 COL7A1 COL8A1 COL8A2 COL9A2 COLCA1 COMMD2 COMMD6 COMMD8 COMTD1 COPA COPE
COPRS COPS3 COPS4 COPS5 COPS7B COPS8 COPZ1 COPZ2 COQ10A COQ10B COQ2 COQ5 COQ6 CORIN CORO1C CORO2A CORO2B COX11 COX14 COX15 COX20 COX6A1 COX7A2L COX7B COX8A
COXFA4L3 CPE CPEB2 CPEB3 CPED1 CPLANE1 CPNE1 CPNE2 CPNE3 CPNE4 CPNE7 CPNE8 CPS1-IT1 CPSF1 CPSF7 CPT1C CPT2 CPZ CR2 CRABP2 CRB2 CRBN CRCP CREB1 CREB3
CREB3L1 CREB3L2 CREB3L4 CREB5 CREBZF CREG2 CRELD1 CREM CRH CRIM1 CRIP3 CRIPT CRK CRKL CRLF3 CRNDE CRTC2 CRY1 CRY2 CRYBA1 CRYBA2 CRYBB2P1 CRYBG1 CRYM CRYZ
CSDE1 CSF3 CSGALNACT2 CSHL1 CSK CSMD3 CSNK1A1 CSNK1G1 CSNK2A2 CSPP1 CSRNP1 CSRNP3 CSRP1 CSRP2 CST9 CSTB CSTF3 CT45A6 CT62 CTBP2 CTCF CTDNEP1 CTDSPL2 CTH CTHRC1
CTIF CTNNA1 CTNNA3 CTNNB1 CTNND1 CTNS CTR9 CTSA CTSB CTSC CTSD CTSL CTSO CTTNBP2 CTTNBP2NL CTXN1 CUL5 CUL7 CUTA CUTC CUX1 CUX2 CWC22 CWC27 CXADR
CXCL1 CXCL12 CXCL2 CXCL3 CXCL5 CXCR1 CXCR2 CXCR4 CXCR5 CXorf58 CXorf66 CXXC1 CXXC5 CYB561 CYB561D1 CYB5A CYB5B CYB5D1 CYB5R1 CYB5R4 CYC1 CYFIP2 CYP1B1 CYP20A1 CYP26C1
CYP27B1 CYP3A4 CYP46A1 CYP51A1 CYREN CYRIB CYSTM1 CYTH3 CYTH4 CYTL1 D2HGDH DAAM1 DAAM2 DAB1 DAB2 DACT1 DACT3 DAD1 DAGLA DALRD3 DAPK1 DAPK2 DAPK3 DARS2 DAZAP1
DAZAP2 DBF4 DBIL5P DBNDD1 DBP DCAF12 DCAF13 DCAF15 DCAF17 DCAF5 DCC DCHS2 DCLK3 DCLRE1A DCLRE1B DCLRE1C DCST1 DCST2 DCTD DCTN1 DCTN2 DCTN6 DCTPP1 DCUN1D2 DCUN1D4
DCXR DDAH1 DDAH2 DDB2 DDHD1 DDHD2 DDIT4 DDOST DDR2 DDX11 DDX17 DDX18 DDX19B DDX20 DDX21 DDX23 DDX3X DDX41 DDX42 DDX46 DDX47 DDX49 DDX5 DDX50 DDX55
DDX6 DDX60 DEAF1 DECR1 DECR2 DEDD DEF6 DEF8 DEFB1 DEFB121 DEFB132 DEK DENND1A DENND1B DENND1C DENND2C DENND3 DENND4B DENND5B DENND6A DENND6B DENR DEPDC1 DEPDC1B DEPDC4
DEPP1 DEPTOR DESI1 DESI2 DET1 DEXI DFFB DGAT1 DGAT2 DGKA DGKD DGKE DGKH DGLUCY DHFR DHRS1 DHRS11 DHRS12 DHRS13 DHRS3 DHRS4 DHRS4-AS1 DHRS4L1 DHRS7 DHRS7B
DHTKD1 DHX15 DHX29 DHX34 DHX35 DHX8 DHX9 DIAPH1 DIP2A DIP2B DIPK1A DIPK2A DIRAS2 DIRAS3 DIRC3 DKC1 DKK1 DKK2 DKK3 DKKL1 DLEU1 DLEU2 DLG4 DLG5 DLK2
DLL1 DLL3 DLL4 DLST DLX1 DLX2 DLX3 DMAC2 DMAC2L DMAP1 DMC1 DMD DMKN DMRT2 DMRTA1 DMTN DMXL2 DNAAF1 DNAAF2 DNAAF3 DNAAF9 DNAH12 DNAH7 DNAJB14 DNAJB2
DNAJC1 DNAJC11 DNAJC15 DNAJC16 DNAJC17 DNAJC22 DNAJC6 DNAJC9 DNAJC9-AS1 DNASE1 DNASE1L3 DNER DNLZ DNM1 DNM2 DNMBP DNMT3A DNPEP DNPH1 DOC2GP DOCK3 DOCK5 DOCK6 DOCK8 DOCK8-AS1
DOCK9 DOK2 DOP1A DPAGT1 DPF2 DPF3 DPH1 DPH2 DPH6 DPH7 DPP3 DPP8 DPP9 DPY19L1 DPYSL3 DPYSL5 DRAM1 DRC1 DRC12 DRC2 DRC8 DRD1 DRD3 DROSHA DSC1
DSC2 DSC3 DSE DSEL DSN1 DSTYK DTD1 DTD2 DTHD1 DTL DTWD1 DTWD2 DTX4 DUSP1 DUSP10 DUSP11 DUSP12 DUSP13B DUSP14 DUSP16 DUSP18 DUSP2 DUSP23 DUSP28 DUSP3
DUSP4 DUSP5 DUSP7 DUT DVL1 DYM DYNC1LI2 DYNC2H1 DYNLL1 DYNLL2 DYRK2 DYRK3 DYSF DZIP1L DZIP3 E2F1 E2F2 E2F3 E4F1 EARS2 EBF2 ECD ECE2 ECHDC1 ECHDC2
ECI1 ECSIT EDAR EDEM2 EDN1 EDN2 EEF2 EEF2K EEIG2 EFCAB11 EFCAB13 EFEMP1 EFHD1 EFL1 EFNA4 EFNA5 EFNB1 EFNB2 EFR3B EGFEM1P EGFLAM EGFR EGLN2 EGOT EGR1
EGR2 EGR3 EHBP1L1 EHD1 EHD2 EHD3 EHD4 EHMT1 EI24 EID2 EID2B EIF1 EIF1AD EIF1B EIF2A EIF2AK3 EIF2B2 EIF2B4 EIF2B5 EIF2D EIF2S1 EIF2S3 EIF3D EIF3F EIF3G
EIF3J EIF4A1 EIF4A3 EIF4E EIF4E2 EIF4EBP1 EIF4EBP3 EIF4H EIF5 EIF5B ELAC2 ELAVL2 ELAVL3 ELF3 ELF5 ELFN1 ELFN2 ELK4 ELL ELL2 ELL3 ELMO1 ELMO3 ELMOD2 ELN
ELOF1 ELOVL1 ELOVL4 ELOVL7 ELP3 ELP5 ELP6 EMB EMC6 EMC9 EME2 EMG1 EML3 EML5 EML6 EMP2 ENC1 ENDOD1 ENDOG ENG ENKD1 ENO1 ENO1-AS1 ENOPH1 ENOSF1
ENOX1 ENTPD3 ENTPD6 ENTPD7 ENTREP1 ENTREP2 EOGT EOLA2 EOMES EP300 EP400 EPAS1 EPB41L2 EPB41L4A EPB41L4A-AS1 EPB41L4B EPB41L5 EPB42 EPC1 EPC2 EPCIP-AS1 EPGN EPHA1 EPHA10 EPHA2
EPHA4 EPHA5 EPHA6 EPHB1 EPHB3 EPHB4 EPHB6 EPHX1 EPM2A EPM2AIP1 EPN1 EPN2 EPN3 EPO EPOR EPPIN EPPIN-WFDC6 EPRS1 EPS8 EPS8L2 ERAP1 ERBB2 ERBB3 ERBIN ERC1
ERCC4 ERCC5 ERCC6L2 ERI2 ERICH6 ERLIN2 ERMARD ERMN ERMP1 ERP29 ERVK13-1 ESAM ESCO1 ESPL1 ESPN ESR1 ESR2 ESRP1 ESRP2 ESRRA ESS2 ESYT1 ESYT2 ETFB ETFDH
ETS2 ETV1 ETV6 EVA1C EVC EVC2 EVI5L EXD1 EXD3 EXO1 EXOC7 EXOG EXOSC1 EXOSC3 EXOSC6 EXOSC7 EXOSC8 EXPH5 EXT2 EXTL3 EYA1 EYA3 EZH1 EZR F11R
F13B F2R F2RL1 F5 FA2H FAAP100 FABP5 FADD FADS1 FADS2 FAF1 FAF2 FAHD2A FAM106C FAM111A FAM111B FAM117A FAM117B FAM131C FAM133B FAM149B1 FAM151B FAM156A FAM161A FAM161B
FAM162A FAM167A FAM167B FAM168A FAM171A2 FAM171B FAM177B FAM184A FAM193B FAM194C FAM199X FAM201A FAM204A FAM20A FAM215A FAM216A FAM217B FAM220A FAM221A FAM222A FAM225A FAM225B FAM227B FAM229B FAM241A
FAM241B FAM32A FAM3C FAM43A FAM47E-STBD1 FAM50B FAM53B FAM66B FAM66C FAM76A FAM76B FAM78B FAM89B FAM8A1 FAN1 FANCA FANCF FANCI FANCM FANK1 FAR1 FARP1 FARS2 FASN FAT1
FAT4 FATE1 FAU FAXC FAXDC2 FBL FBLN1 FBN2 FBXL13 FBXL14 FBXL19-AS1 FBXL8 FBXO11 FBXO16 FBXO17 FBXO24 FBXO27 FBXO31 FBXO32 FBXO33 FBXO34 FBXO38 FBXO4 FBXO41 FBXO42
FBXO43 FBXO45 FBXO46 FBXO48 FBXO6 FBXO7 FBXO9 FBXW5 FCHO2 FCHSD2 FDPS FDPSP2 FDX1 FDXACB1 FEM1A FEM1B FER FERMT1 FERMT2 FERMT3 FES FFAR1 FGD6 FGF1 FGF14
FGF14-IT1 FGF18 FGF2 FGF5 FGF7 FGF8 FGF9 FGFBP2 FGFBP3 FGFR1 FGFR2 FGFR4 FHIP1A FHIP2A FHOD1 FHOD3 FIBCD1 FIBP FIG4 FIGLA FIGN FIMP1 FIS1 FITM2 FJX1
FKBP10 FKBP11 FKBP3 FKBP4 FKBP5 FKBP7 FKBP8 FLI1 FLII FLJ13224 FLJ21408 FLJ25758 FLJ33534 FLJ36777 FLJ42351 FLJ44511 FLJ45513 FMC1 FYB2 GARIN1A GASK1B GOLM2 GON7 GPAT4 GRK2
GSDME HDHD5 HROB HYCC1 HYCC2 IFT38 INAVA INKA1 INKA2 INSYN2A INSYN2B INTS15 JAML KCNJ5-AS1 KNL1 KYAT1 KYAT3 LIAT1 LINC01621 LINC02210 LINC02716 LINC02870 LINC02872 LINC02875 LINC02908
LINC03040 LRATD1 LRATD2 LRRC8C-DT MAIP1 METTL26 MIDEAS MIMS1 MIMS2 MINDY1 MINDY2 MIR1915HG MIR646HG MISO1 MIX23 MOSMO MRNIP MTRES1 MTRFR MUCL3 MYG1 NALF1 NALF2 NAXD NCBP3
NHSL1-AS1 NIBAN2 NOCT NOPCHAP1 ODAD1 ODAD3 ODAPH ODR4 PABIR1 PAK6-AS1 PCOTH PEX39 PGCKA1 PHETA2 PIERCE1 POLR1G POPDC1 POPDC1-AS1 POU2AF3 PPP3CA-DT PRMT2IP PRXL2C PSMA3-AS1 PSME3IP1 QNG1
RAB5IF RADX RBIS RETREG2 RETREG3 REX1BD RIGI RIPOR3 RMC1 RRM2 RTL10 RTL8A RUSF1 SACK1B SACK1D SACK1H SGF29 SHLD2 SINHCAF SLIRP-OT1 SMIM29 SNHG32 SOFU1 SPACDR SPEN-AS1
SPMIP4 SPRING1 STMP1 STUM TAFA2 TAFA3 TASOR2 TEDC1 TENT5A TEX55 TIMCC TLCD3B TLE5 TMEM266 TMEM267 TOGARAM1 TRIR TRMO TSLIG3A TSLIG3B TSLIG3C TSPOAP1 UQCC4 UTP25 VCF2
VEGFD VMA22 VPS35L VPS50 VSIR WHRN XTBD1 YJU2 YWHAH-AS1 ZBED11 ZFTA ZFTRAF1 ZNF22-AS1
